GO term: alpha-tubulin binding
Species: Homo sapiens
Database: Gene Ontology annotations
Description: Binding to the microtubule constituent protein alpha-tubulin.
Identifier: GO:0043014
Synonyms: alpha tubulin binding
Parent terms: is a tubulin binding
Aspect: molecular function
Evidence codes: IBA biological aspect of ancestor; IDA direct assay; IEA electronic annotation; IMP mutant phenotype; IPI physical interaction; ISS sequence or structural similarity

Genes annotated directly (33):
- ARL4C (ARF like GTPase 4C): enables, IDA PMID:19409876
- ARL8A (ARF like GTPase 8A): enables, ISS PMID:15331635
- ARL8B (ARF like GTPase 8B): enables, IDA PMID:15331635
- B4GALT1 (beta-1,4-galactosyltransferase 1): enables, IDA PMID:7744867
- BBS4 (Bardet-Biedl syndrome 4): enables, IDA PMID:17574030
- BEX4 (brain expressed X-linked 4): enables, IDA PMID:27512957
- CDK5R1 (cyclin dependent kinase 5 regulatory subunit 1): enables, ISS (occurs in brain)
- DIP2B (DIP2 acetate--CoA ligase B (putative)): enables, ISS; IEA
- DLEC1 (DLEC1 cilia and flagella associated protein): enables, IDA PMID:33144677
- DNAL1 (dynein axonemal light chain 1): enables, IMP PMID:21496787; IBA
- EFHC1 (EF-hand domain containing 1): enables, IDA PMID:19734894; IBA
- EML4 (EMAP like 4): enables, IDA PMID:31409757
- ENKD1 (enkurin domain containing 1): enables, IDA PMID:35197565
- FAM110C (family with sequence similarity 110 member C): enables, IDA PMID:19698782; IBA
- FNTA (farnesyltransferase, CAAX box, subunit alpha): enables, IDA PMID:19228685
- FYN (FYN proto-oncogene, Src family tyrosine kinase): enables, ISS (occurs in oligodendrocyte; occurs in membrane raft; occurs in extrinsic component of plasma membrane); IEA
- GJA1 (gap junction protein alpha 1): enables, IDA PMID:29163229
- HDAC6 (histone deacetylase 6): enables, IDA PMID:19228685
- INO80 (INO80 complex ATPase subunit): enables, IMP PMID:20237820
- OFD1 (OFD1 centriole and centriolar satellite protein): enables, ISS; IEA
- PACRG (parkin coregulated): enables, IDA PMID:14532270
- RACGAP1 (Rac GTPase activating protein 1): enables, IDA PMID:11085985
- SETD2 (SET domain containing 2, histone lysine methyltransferase): enables, IDA PMID:27518565
- SNCA (synuclein alpha): enables, IPI with TUBA1B PMID:11698390
- SPAST (spastin): enables, IPI with UniProtKB:P05213 PMID:17389232
- TAOK1 (TAO kinase 1): enables, IDA PMID:12639963
- TBCE (tubulin folding cofactor E): enables, IBA
- TBCEL (tubulin folding cofactor E like): enables, IBA
- TRAPPC14 (trafficking protein particle complex subunit 14): enables, IDA PMID:30715179; IEA; IBA
- TRIM36 (tripartite motif containing 36): enables, ISS
- TRPV4 (transient receptor potential cation channel subfamily V member 4): enables, ISS; IEA
- TTLL7 (tubulin tyrosine ligase like 7): enables, IDA PMID:25959773
- WASHC1 (WASH complex subunit 1): enables, IDA PMID:19922874; IEA

Genes annotated directly: enables, IEA (9):
- A0AAG2TVC3
- CAV3 (caveolin 3)
- HSPH1 (heat shock protein family H (Hsp110) member 1)
- NCALD (neurocalcin delta)
- NDEL1 (nudE neurodevelopment protein 1 like 1)
- SLC6A2 (solute carrier family 6 member 2)
- SPMIP6 (sperm microtubule inner protein 6)
- TBCB (tubulin folding cofactor B)
- WIPF3 (WAS/WASL interacting protein family member 3)

Genes annotated directly: enables, IEA; ISS (4):
- WASH2P (WASP family homolog 2, pseudogene)
- WASH3P (WASP family homolog 3, pseudogene)
- WASH4P (WASP family homolog 4, pseudogene)
- WASH6P (WASP family homolog 6, pseudogene)

Shown not to apply (1):
- CDK5R1 : enables, ISS
